PPME1 (Homo sapiens): relations recorded in curated interaction databases

PPME1 interacts with ACTR2 (BioGRID) [PMID 22863883]; ACY1 (IntAct/BioGRID) [PMID 26186194, 28514442, 33961781]; AGFG1 (BioGRID) [PMID 22863883]; AGO4 (BioGRID) [PMID 33961781]; AHCY (IntAct) [PMID 28877994]; ALAD (BioGRID) [PMID 22863883]; ANXA6 (BioGRID) [PMID 26499835]; BRCA1 (BioGRID) [PMID 34591612]; BRD4 (IntAct) [PMID 22761572]; CALR (BioGRID) [PMID 26499835]; CAMK1 (BioGRID) [PMID 24841198]; CARD14 (BioGRID) [PMID 26499835]; CAST (BioGRID) [PMID 26344197]; CCNF (BioGRID) [PMID 36114006]; CDH1 (BioGRID) [PMID 25468996]; CDH23 (BioGRID) [PMID 26499835]; CFTR (IntAct) [PMID 36012204]; CIT (BioGRID) [PMID 31586073]; CLTC (BioGRID) [PMID 26499835]; CMBL (BioGRID) [PMID 33961781]; CMYA5 (BioGRID) [PMID 26499835]; COASY (BioGRID) [PMID 22863883]; COPS5 (BioGRID) [PMID 31950832]; CSE1L (BioGRID) [PMID 26499835]; CT45A5 (BioGRID) [PMID 33961781].
PPME1 interacts with CTSD (BioGRID) [PMID 26499835]; CTTN (IntAct) [PMID 28877994]; CYRIB (BioGRID) [PMID 33961781]; DBNL (BioGRID) [PMID 22863883]; DHRS2 (BioGRID) [PMID 26499835]; DNAJB6 (BioGRID) [PMID 33961781]; EEF1D (BioGRID) [PMID 26499835]; EEF2 (BioGRID) [PMID 26499835]; EIF4A1 (BioGRID) [PMID 35831314]; ENSA (IntAct/BioGRID) [PMID 28514442]; ERO1A (BioGRID) [PMID 22863883]; ETS1 (IntAct) [PMID 20195357]; ETS2 (IntAct) [PMID 35914814]; EZR (BioGRID) [PMID 26499835]; FBXO32 (BioGRID) [PMID 33462405]; FDPS (BioGRID) [PMID 26499835]; FKBP10 (BioGRID) [PMID 22863883]; FLNA (BioGRID) [PMID 26499835]; G3BP1 (BioGRID) [PMID 26777405]; GAPDH (BioGRID) [PMID 26499835]; GBF1 (BioGRID) [PMID 31519766]; GFUS (BioGRID) [PMID 22863883]; GMPS (BioGRID) [PMID 22863883]; GON7 (BioGRID) [PMID 22863883]; GPI (BioGRID) [PMID 26499835].
PPME1 interacts with GPN1 (BioGRID) [PMID 22863883]; GSTO1 (BioGRID) [PMID 26499835]; GTF2E2 (IntAct/BioGRID) [PMID 28514442, 33961781]; HK2 (BioGRID) [PMID 26344197]; HNF4A (BIND) [PMID 14988562]; HNRNPF (BioGRID) [PMID 22863883]; HRNR (BioGRID) [PMID 26499835]; HSP90B1 (BioGRID) [PMID 26499835]; HSPA8 (BioGRID) [PMID 26499835, 32687490]; HSPBP1 (BioGRID) [PMID 22863883]; IQGAP1 (BioGRID) [PMID 26499835]; KARS1 (BioGRID) [PMID 26499835]; LCP1 (BioGRID) [PMID 26499835]; LDHA (BioGRID) [PMID 26499835]; LDHB (BioGRID) [PMID 26499835]; LGALS3BP (BioGRID) [PMID 26499835]; LINC02870 (BioGRID) [PMID 33961781]; LMNA (BioGRID) [PMID 26499835]; LPP (BioGRID) [PMID 22863883]; LRRC8E (BioGRID) [PMID 26499835]; LRRK2 (IntAct) [PMID 31046837]; LRSAM1 (BioGRID) [PMID 22863883]; MAPK3 (BioGRID) [PMID 33961781]; MAX (BIND) [PMID 12808131]; MCM3 (BioGRID) [PMID 26499835].
PPME1 interacts with MDH2 (BioGRID) [PMID 26499835]; MED17 (BioGRID) [PMID 33961781]; MRPL54 (BioGRID) [PMID 35831314]; MYC (BIND) [PMID 12808131]; MYH1 (BioGRID) [PMID 26499835]; NAA40 (BioGRID) [PMID 33916271]; NAPA (IntAct) [PMID 28877994]; NAPG (IntAct) [PMID 28877994]; NFKB1 (BioGRID) [PMID 19156129]; NHERF1 (BioGRID) [PMID 22939629]; NR2C2 (BioGRID) [PMID 30463901]; NTNG1 (BioGRID) [PMID 33961781]; NTRK1 (BioGRID) [PMID 25921289]; NUDC (BioGRID) [PMID 22939629, 26499835]; OGT (BioGRID) [PMID 22863883]; P3H1 (BioGRID) [PMID 22863883]; P4HB (BioGRID) [PMID 26499835]; PAIP1 (BioGRID) [PMID 35271311]; PCNA (BioGRID) [PMID 26499835]; PDCD10 (BioGRID) [PMID 26344197]; PDIA3 (BioGRID) [PMID 26499835]; PDIA4 (BioGRID) [PMID 26499835]; PEMT (BioGRID) [PMID 33961781]; PGAP2 (BioGRID) [PMID 33961781]; PHGDH (IntAct) [PMID 28877994].
PPME1 interacts with PKM (BioGRID) [PMID 26499835]; PLEKHA7 (IntAct) [PMID 28877994]; PNP (BioGRID) [PMID 22863883]; PPP1R7 (BioGRID) [PMID 22863883]; PPP2CA (IntAct/BioGRID) [PMID 17274953, 18394995, 18782753, 19156129, 22167190, 24841198 and 8 more]; PPP2CB (IntAct/BioGRID) [PMID 19156129, 26186194, 26499835, 27880917, 28514442, 33961781 and 1 more]; PPP2R1A (IntAct/BioGRID) [PMID 15761952, 17274953, 18394995, 18782753, 19156129, 19293187 and 5 more]; PPP2R2A (IntAct/BioGRID) [PMID 26499835, 28330616]; PPP2R2B (IntAct/BioGRID) [PMID 17274953, 28330616, 33961781]; PPP2R2D (IntAct/BioGRID) [PMID 19156129, 26186194, 28330616, 28514442, 33961781]; PPP2R5A (BioGRID) [PMID 33961781]; PPP2R5D (IntAct/BioGRID) [PMID 26186194, 28514442, 33961781]; PPP4C (BioGRID) [PMID 19156129, 33961781]; PPP4R2 (IntAct/BioGRID) [PMID 26186194, 28330616, 28514442, 33961781]; PPP4R3A (IntAct/BioGRID) [PMID 28514442, 33961781]; PRKN (BioGRID) [PMID 35256949, 35509820]; PSMD5 (BioGRID) [PMID 22863883]; PUF60 (BioGRID) [PMID 33961781]; RAN (BioGRID) [PMID 26499835]; RNASE9 (BioGRID) [PMID 33961781]; RPA1 (BioGRID) [PMID 22939629]; RPN1 (IntAct) [PMID 28877994]; RPRD1B (IntAct/BioGRID) [PMID 22863883, 28877994]; RPSA (IntAct) [PMID 28877994]; RRBP1 (IntAct) [PMID 28877994].
PPME1 interacts with RSPRY1 (IntAct) [PMID 28877994]; RUVBL1 (BioGRID) [PMID 26499835]; S100A7L2 (BioGRID) [PMID 33961781]; SAFB (IntAct) [PMID 28877994]; SDC4 (IntAct) [PMID 28877994]; SEC13 (IntAct) [PMID 28877994]; SEC23A (IntAct) [PMID 28877994]; SEC23B (IntAct) [PMID 28877994]; SEC24C (IntAct) [PMID 28877994]; SEH1L (IntAct) [PMID 28877994]; SEMA7A (IntAct) [PMID 28877994]; SEPHS1 (IntAct) [PMID 28877994]; SEPTIN2 (IntAct) [PMID 28877994]; SEPTIN7 (IntAct) [PMID 28877994]; SERPINH1 (IntAct) [PMID 28877994]; SET (IntAct) [PMID 28877994]; SETD1A (IntAct) [PMID 28877994]; SF1 (IntAct) [PMID 28877994]; SFPQ (IntAct) [PMID 28877994]; SGF29 (IntAct) [PMID 28877994]; SGTA (IntAct) [PMID 28877994]; SH3GL1 (IntAct) [PMID 28877994]; SH3KBP1 (IntAct) [PMID 28877994]; SHKBP1 (IntAct) [PMID 28877994]; SIPA1L3 (IntAct) [PMID 28877994].
PPME1 interacts with SLBP (IntAct) [PMID 28877994]; SLC25A21-AS1 (BioGRID) [PMID 36717926]; SMN1 (IntAct) [PMID 28877994]; SMN2 (IntAct) [PMID 28877994]; SMTN (IntAct) [PMID 28877994]; SNRNP27 (BioGRID) [PMID 33961781]; SNRNP70 (IntAct) [PMID 28877994]; SNW1 (IntAct) [PMID 28877994]; SNX9 (IntAct) [PMID 28877994]; SORBS1 (IntAct) [PMID 28877994]; SORBS2 (IntAct) [PMID 28877994]; SPINT1 (IntAct) [PMID 28877994]; SPTAN1 (IntAct) [PMID 28877994]; SPTBN1 (IntAct) [PMID 28877994]; SQSTM1 (IntAct) [PMID 28877994]; SRC (IntAct) [PMID 28877994]; SRRM2 (IntAct) [PMID 28877994]; SRRT (IntAct) [PMID 28877994]; SSBP4 (BioGRID) [PMID 33961781]; SSR1 (IntAct) [PMID 28877994]; STOML2 (IntAct) [PMID 28877994]; STON2 (IntAct) [PMID 28877994]; SURF2 (BioGRID) [PMID 22863883]; SYNE1 (BioGRID) [PMID 26499835]; SYNE2 (BioGRID) [PMID 26499835].
PPME1 interacts with TAF1 (BIND) [PMID 12808131]; TDRD1 (BioGRID) [PMID 19156129]; TFAP2A (IntAct) [PMID 24835590]; TGM3 (IntAct/BioGRID) [PMID 28514442, 33961781]; TIPARP (BioGRID) [PMID 35439318]; TJAP1 (BioGRID) [PMID 22939629]; TKT (BioGRID) [PMID 26499835]; TOM1L1 (BioGRID) [PMID 22863883]; TRIM25 (BioGRID) [PMID 29117863]; TRIM28 (BioGRID) [PMID 26499835]; TRIM67 (BioGRID) [PMID 36215168]; TTLL12 (BioGRID) [PMID 22863883]; UNC45A (BioGRID) [PMID 26344197]; USP47 (BioGRID) [PMID 33961781]; WDR1 (BioGRID) [PMID 26499835]; WDR4 (BioGRID) [PMID 22863883]; WIF1 (BioGRID) [PMID 33961781]; XPO5 (BioGRID) [PMID 26344197]; ZBTB2 (BioGRID) [PMID 33961781]; ZPR1 (BioGRID) [PMID 22863883]; ZRANB1 (BioGRID) [PMID 35944360].
PPME1 is in a complex with EIF4A1 (CORUM) [PMID 15761952]; PPP2CA (CORUM) [PMID 15761952]; PPP2R1A (CORUM) [PMID 15761952]; PPP2R1B (CORUM) [PMID 15761952].